positive regulation of vesicle docking (GO:0106022)
Mus musculus, miEAA, GO Annotations indirect mature

microRNAs (3):
- mmu-miR-340-5p
- mmu-miR-362-5p
- mmu-miR-758-3p
